Organism: Homo sapiens
Source: Harmonizome dataset GO Biological Process Annotations 2025
Set type: biological process
Association: gene-biological process associations from curated gene annotations
Measurement: association by literature curation

Genes (7):
HNRNPU RLIM HNRNPK CDYL RBM15 PCGF5 PCGF3

Gene set: random inactivation of X chromosome
Compensating for the two-fold variation in X-chromosome:autosome ratios between sexes by a global inactivation of all, or most of, the genes on either the paternal or maternal X-chromosome in the XX sex. (Gene Ontology, GO_0060816)
Link: http://amigo.geneontology.org/amigo/term/GO:0060816
